Organism: Homo sapiens
Source: miEAA, NPInter precursor

microRNAs (2):
hsa-mir-148b, hsa-mir-148a

microRNA set: BCAT2
